Organism: Candidozyma auris
Source: Gene Ontology annotations
Aspect: molecular function
Evidence codes: IEA electronic annotation

Genes annotated directly (1):
- CJI97_005530: enables, IEA

GO term: Rab GDP-dissociation inhibitor activity
Prevents the dissociation of GDP from the small GTPase Rab, thereby preventing GTP from binding.
Identifier: GO:0005093
Parent terms: is a GDP-dissociation inhibitor activity
